# hydrolase activity, acting on ether bonds

Organism: Homo sapiens
Source: Harmonizome dataset GO Molecular Function Annotations
Set type: molecular function
Association: gene-molecular function associations from curated gene annotations
Measurement: association by literature curation

Catalysis of the hydrolysis of any ether or thioether bond, -O- or -S- respectively. (Gene Ontology, GO_0016801)

Genes (11):
AHCYL1, ALOX15, AHCYL2, AHCY, AKR7A2, EPHX1, EPHX2, LTA4H, RNPEP, TMEM86B, ALOX12

Link: http://amigo.geneontology.org/amigo/term/GO:0016801
